# methylthioribulose 1-phosphate dehydratase activity

Organism: Sus scrofa
Source: Gene Ontology annotations
Aspect: molecular function
Evidence codes: IBA biological aspect of ancestor; IEA electronic annotation

Catalysis of the reaction: S-methyl-5-thio-D-ribulose 1-phosphate = 5-(methylthio)-2,3-dioxopentyl phosphate + H2O.

Genes annotated directly (1):
- APIP (APAF1 interacting protein): enables, IEA; IBA

Identifier: GO:0046570
Synonyms: 5-methylthioribulose-1-phosphate 4-dehydratase activity; methylthioribulose-1-phosphate dehydratase activity; S-methyl-5-thio-D-ribulose-1-phosphate hydro-lyase activity; S-methyl-5-thio-D-ribulose-1-phosphate hydro-lyase[5-(methylthio)-2,3-dioxopentyl-phosphate-forming]
Parent terms: is a hydro-lyase activity
